Organism: Mus musculus (genes given as human orthologs)
Source: ChEA3, literature ChIP-seq library
Content: genes bound by the factor in one published ChIP-seq study

Putative targets (2457):
DBP, PKD2, LHFPL2, NDUFB4, BTN2A2, CALM2, STYXL2, EED, HSPA2, H3C11, TMEM181, UPP1, CBX1, ANKRD1, TRIM26, PCDHGA11, PHF20, MYO3B, AMD1, ENTPD1, PDZD4, ATP11B, ELOVL7, TIPARP, NAA80,
GBF1, KRTAP5-5, PRPS1, FGFR1, FBP1, GCNT2, PDLIM1, CNN3, RAPGEF2, ADRB3, AVPI1, RBPJ, TTC9B, VIM, PCTP, SFRP1, HOOK2, ANP32A, DRC8, B4GALT1, YARS2, AHNAK, ABCD4, NUBPL, ABL1,
GPD2, ATL1, CLDN2, PRPF39, PARVB, SRRM2, TRIM2, RAC1, LRIG1, H4C12, NBR1, BCL11A, CACNA2D1, MTF2, TRIT1, TTC23, TLCD5, MYCL, ENOPH1, SCML2, BST1, LASP1, TOR1AIP2, VKORC1, COX4I1,
UBXN8, BLM, SAT1, PCSK1N, NEUROD2, ATP8B2, UPK1A, SBSN, GAD1, HSH2D, RUSC2, MOV10, HPS3, SLC25A13, ZIC2, DPPA3, TNFRSF19, RABIF, FGF1, ADRA1B, CCNJL, LCOR, STAMBPL1, AURKC, REV3L,
TMEM51, GBE1, MAD1L1, RBPMS2, TRAK1, E2F2, HERC4, RGS12, PXDN, FIGNL1, S100G, ATP1B3, PPT1, DGCR2, SMG7, RPL21, CYP11A1, DPPA2, CCL25, VPS36, PCDHGA12, SHF, LRRC15, NIBAN1, SLC30A1,
EPAS1, DPPA5, PLEKHG3, KCTD2, VGLL4, LUZP1, BCAS3, ZFP36L1, GPC4, BCAR3, CHML, PRKAA2, VPS51, RTP4, KCNJ16, MGAT4C, PF4, HMG20B, PSORS1C2, UBE2V2, NOTCH1, SLC14A2, CCNYL1, CSTF3, CHMP5,
TOM1, TECTA, RAP1B, PTGIS, SEC24B, TRIP6, MSLN, RFX4, CRTAC1, ZNF280C, SOX7, PDGFC, DIXDC1, GBX2, CDX2, RARG, RNF32, TOR3A, MMP20, SLC25A23, GNAT2, DHRS7B, HAS1, CRISPLD1, TNFRSF1B,
HUWE1, PTPRZ1, KCTD15, DOCK3, PRMT8, TNRC6B, MAK16, FBXO9, CSTF2T, SPC24, POLR3GL, RGS6, ANKRD40, PGLYRP3, MN1, ICE2, RIF1, IRX2, FBXO27, FN1, IL17RD, TWF2, OAZ2, GSTA2, MRPL51,
TIMM10, FGF17, FBXW11, GADD45G, HIC2, H2BC3, ITGB6, DPEP3, DIDO1, RFT1, SALL3, BPHL, CRISP2, ARIH2, BMAL1, ZC3HAV1, PDE4DIP, STEAP2, OXR1, PPM1K, SGCE, SNX5, ASB4, CYB561, LAP3,
CELF1, SPAG6, PDPN, OSBPL6, SOCS3, UTS2R, CHN2, ARHGAP10, COPZ2, ITPRID1, CSPG5, ZNG1A, PARP9, ZYG11B, RHPN2, TNFSF12, H1-1, PDGFRA, ST6GAL1, PSEN2, ADGRE5, MYOZ3, XKR5, FGF5, CDKL4,
ENPP3, NEFL, BMP4, MYBL2, FZD10, SNRNP70, MED17, LEF1, NANOG, TMEM170A, CDH5, PAM, SLC39A2, MAP4K4, FLCN, GLS2, TUBB3, PGGHG, GMPPA, TDP2, KCNJ9, ARHGAP28, ITGA1, RBFOX1, JARID2,
NDC1, EID3, VILL, CLCN3, NPHS1, TEX14, TXNDC5, ASNS, MOAP1, KIF3A, GNA14, LETMD1, LAPTM4B, FNDC1, CTNNAL1, NSF, ERLIN1, CUL2, LZTS2, THSD4, HDLBP, SLC30A2, RBFOX2, TTF1, BCAT1,
CFAP100, SLC2A1, TTLL3, GCK, MOB4, TOMM40L, MRFAP1, ZSWIM1, ID3, TENM4, SCAF4, CRYZL1, LRP2, HOXB2, ETV5, MEGF11, CHSY1, KLHL13, NANOS3, MTMR12, LY6G6E, KRTDAP, PELI3, H4C2, SGCD,
SLC43A1, COX6B2, TBXAS1, NRF1, GSR, MLLT6, EPHX2, IRX5, CITED2, TMED1, PCDHGA9, MDFIC, RNASE9, PLEKHA2, GNAS, JADE1, CDC42EP4, SLCO2A1, AGER, TMEM60, TGM1, TWSG1, SUPT6H, KCNMB2, SMARCC2,
CCDC38, ATG4C, DNMT3A, MC5R, CHD9, HK1, DDC, TEC, XPNPEP1, PAIP2, ARMCX1, ARHGAP21, RLIM, CSNK2A1, AQP11, SLC45A1, GCOM1, SPACA5, TMEM11, DAPK1, USP22, MRPS23, NR5A2, NQO1, MOCOS,
MYO18A, FLRT3, PADI4, SLC6A1, SLC7A3, BAIAP2L2, CCDC60, VCPIP1, RAC2, ACAP1, HSD17B11, PTPRT, IL20RA, MDFI, TMEM139, ATF3, HSF2, HIP1R, FREM2, EIF2AK3, SPSB2, NIPSNAP2, SPINT1, BASP1, LARP7,
ISG20, NID2, KANK2, SDC4, ABTB3, FNDC3B, IFITM5, P2RX3, BAHD1, SFTPD, IZUMO1, DUSP1, MSX1, RAB20, LDHC, SNX16, FBXO32, INPPL1, DNAJB6, SLC6A15, CIC, WIF1, ACVR1, EPHA2, EXOSC2,
ZCRB1, PTGES3, PDE1A, RNF138, SFXN1, LAG3, PLCXD1, TMEM35A, LY75, H4C1, VDAC3, ACTL6A, SEC14L1, IL2, COX7A1, TEX264, FOXP4, RAB38, PKIA, WDR5, STAM, KCNK1, RANBP1, SH2D4B, CIDEA,
TNIP1, FOXP1, GSX1, BUD31, SET, PDGFRL, FGF21, CCNO, SUGT1, PCDHGC4, PLEKHA1, SAP30BP, SDHB, CLDN3, TAS1R1, DEK, ACKR3, ACYP1, RNASEH2B, DNAJB8, TPM1, MAP4K3, CDK2AP1, KDM4C, NCOA5,
RAB4B, TREM2, SNAPC3, RNF10, EIF4A2, GAS1, ONECUT1, SNX10, GTPBP4, CD8B, CFH, SLC25A20, CLK1, ITSN1, FGFR2, OPA3, RGMB, RBM4, PDPK1, LEFTY2, GSE1, NUDT5, KLF3, GJB5, DDIT4L,
OTUD7A, HAT1, FSCN1, IPO5, QTMAN, NDRG4, SPRED2, RIN1, OSBPL3, PTGFRN, WEE1, MED12, CUEDC2, SPEF1, ANKRD6, H3C2, CSNK2A2, PCDHGC5, DCDC2, ST8SIA1, RPP25, AQP9, KCNK5, PPIA, RPAP1,
RAB15, G3BP2, SYNJ2, COPS5, SLC44A4, TXNRD1, EHF, CGNL1, CXXC4, OSTF1, NT5DC3, SLC10A5, XRCC5, PLOD1, HNRNPR, CDCA7L, MYCN, RGMA, KSR1, KIRREL1, UPP2, PBX1, CHEK2, TIMP1, FRMD4B,
NAPRT, FBXO31, NFKBIA, RPS29, PPP2R2B, DNAI4, CRELD1, SLC52A1, FZD2, PDE1B, ZFAND1, MOB3C, ZDHHC17, PPP1R14D, RXRA, RBBP7, CXCR4, SORBS1, WDR55, AGPAT4, HMX2, H1-5, KBTBD2, ARL6IP5, MAGOH,
CASP3, ITPR1, PATJ, TBC1D13, DPP4, CLRN1, ZMYND8, MYBL1, SCGB1A1, CSNK1E, OTX2, DUSP14, PRTG, RRN3, STK40, PCDHGA8, POU2F3, ZFHX3, ZBTB40, PCDHGC3, DMTF1, PHTF2, SGMS1, F2RL1, SNRPA,
HOXD13, DLL1, SLC25A1, ARVCF, MBNL2, MMP11, SEMA4B, RAB4A, PKMYT1, LACTB2, KIF5A, SEMA6C, ZZZ3, TRAF3IP2, ADAP1, GLRA2, MANEA, INO80, BPNT1, BHLHE40, MACROH2A1, TIPE2, MCF2, CALM1, IER2,
CCKAR, TCTA, MATN3, AEBP2, ELL2, SLC26A1, PLEKHF2, SLC7A7, MRTFA, PIM2, AP3M1, WDR1, CHMP1B, EIF4B, BCL2L14, TAC4, TMEM109, ALDH2, CS, OGT, YBX3, MEF2D, ITGA9, RPL37A, PLSCR1,
DHX35, NEUROG2, FZD7, SAMD4B, RASGRP1, LMBRD1, TCF3, AIRE, RTN4, ZFHX2, NAV1, NEUROG3, F11R, DET1, HOXB7, ZBTB4, RAI1, LRRN2, CD9, ZP3, SEZ6, YWHAB, LSM10, COQ10A, PEF1,
ABCC12, TXLNA, BARHL1, SLC12A7, PRKAG1, CBX7, ANGPTL1, GJA1, ZBTB39, CHFR, MEGF9, B3GNT7, HBS1L, HSD11B1, PDZD7, HOXD3, PHF13, MBTPS2, UBL7, GRHL3, ZDHHC8, NFASC, NECTIN3, ST14, IFRD2,
FOXD1, GDF3, ACOT13, KLHL5, TNK2, PITPNC1, RAPGEFL1, GRSF1, OPN3, ARHGEF10, TRMT2A, FBXL13, TACC2, USH1G, ELAVL4, ATP5PD, LRRC36, ANKRD10, PPHLN1, NXPH1, EPHA1, LATS2, PRDM10, LPAR6, CDKN1B,
TCL1A, GHRH, PMPCB, RGS16, EPB41L4A, CLCC1, BZW1, MAP1LC3B, AMACR, DPP6, MAP3K5, H2BC14, LAMC3, NOCT, H1-2, POGLUT3, ATCAY, GALNT16, SULF2, PAFAH1B1, NUDCD2, CALD1, PEG10, PECAM1, EPB41L3,
CRP, PTPN22, AHCY, SEC61G, IGF2BP2, MESD, PPP1R9B, CERKL, SLC6A6, SPINT4, PLIN3, KCNJ6, AMD1P2, EIF1, CACHD1, LTA, PRKAR2A, ATP6V0B, EFNB3, MRPS12, MRPS31, CDX1, COQ8B, MECP2, MDM2,
SAMM50, RXFP4, ADRA1A, MTRF1L, ZRANB3, NUFIP2, KDM8, AWAT2, RAB3IP, BIRC6, IGFBP2, TCF20, ADAM17, FRAT2, GRHL2, GFOD1, PPM1E, RFX1, MTRR, MRM2, PRDX4, SNX11, SLC25A26, FHIT, KDM4B,
SDC2, ATF6, HM13, PHC1, ZBTB44, SPRY2, VPREB3, SSR2, FRS2, TLX1, CLYBL, ZBTB12, DNAJC7, CLPB, TSHZ2, NUDT13, CREB3L2, GSTA3, EEF1A1, SLC12A6, GPRC5A, EFHB, TOP3B, VPS50, HOXD12,
ODAD4, CORO1B, ACBD4, PLTP, F13B, FUNDC1, ATP1B2, GPS1, PITX2, FGF4, CD2, GBP1, LEFTY1, MED27, KCTD4, VIT, SIRT1, RHOB, ASXL1, CDH13, ESRP1, SCNM1, KAT7, RCC1L, OVOL2,
MAFB, SMYD2, VARS2, GLUL, PIK3R5, LAMA5, LRRTM3, GRK3, UBA3, TM2D2, RNF125, GLUD1, GPR6, VAPA, TMEFF1, PDK1, INPP5D, STMN2, NCOA4, NDST1, INA, ACTR3B, LY6E, GPR83, TUBA4A,
G6PC2, TAL2, KMT2C, APOE, CASZ1, SGO2, TEAD4, ENC1, ERF, KCNA7, SINHCAF, NCOR2, WTAP, PRR11, ABCG1, NF2, RIPPLY1, SMARCA2, SLC9A8, MRPL38, DYRK3, COL9A2, TENT2, TSPAN9, FABP3,
PRSS8, WNT8A, TIMP4, EXT1, FAM3B, ERP44, MYH9, FZD5, RCN1, SP3, ANKRD52, RPS10, RASIP1, AQP3, SH3GL2, RAB5C, MDGA1, GJC1, HS3ST3B1, TM7SF3, EVX2, ADSS2, MEF2C, BMPR1B, DDX17,
LAMC2, JAM2, PBK, POMP, FOXA2, CLK4, FLT1, ABHD2, PDE7A, HNRNPDL, NEDD4, MRPL37, MLX, CDYL, MOG, FAABTP, CCNE1, MICAL1, SF3B5, GFI1B, SYT17, CD14, MT1A, DNMT3B, WASF3,
ACTC1, LYSMD3, APBB1, HES1, CCN2, IL17D, YPEL5, KLF9, AGTRAP, ZBTB34, CDHR1, WNT16, SYNJ2BP, STAC2, SULT1A1, YBX1, STOML1, P3H3, SH3RF2, ITGB3, SERINC5, PDLIM3, HTR7, GSTA4, UBR5,
ADAM19, APOA2, KHSRP, ADIPOR2, WDR27, MTA3, NANP, CAPZB, COIL, SH3BGRL3, DOCK5, NUCKS1, ZFR, MTHFR, TLE6, PPP1R1A, GAD2, TRIM71, DIP2B, SARS2, MS4A5, POLR1F, CASD1, SYNM, GRK2,
SLC29A1, ITGB8, SCHIP1, GPR37L1, SERTAD2, PPP1R14B, ZBTB1, IGF1, FEZF2, ASIC4, TMEM39A, TOMM34, INHA, PRSS23, TCF4, TMEM40, NTRK2, FPR2, LGI1, WRNIP1, TUBA1A, PLP1, PLK3, PIP4P1, QRICH1,
MAPKAP1, EGF, SMARCAD1, SHE, LTB, MTSS1, KIFC1, GPX4, LDHD, NSD2, BACH1, SLC12A2, SGMS2, RBM14, HVCN1, SLC9A9, PKNOX2, GPT2, HSD17B14, MGAT4B, TMEM135, REG3G, ARL6, GSN, CFLAR,
VDAC1, HOXB1, RCOR2, TDRD3, RASL10B, TULP2, THEM4, PPP6R3, DST, ZKSCAN1, CAPNS1, BAG1, RPA2, PGLS, UBE2S, TTN, PAK4, NELL1, KIRREL2, UBE2D3, HDAC7, STAT4, ERAL1, TRIM8, ARHGEF10L,
EPB41L2, KDM4A, RAB24, ATXN2, CALCA, PHIP, KCNIP2, TECR, ITPK1, EPHB3, TTLL6, SOX13, REEP3, POU4F3, PML, PIP4K2C, KIT, CABP4, BHLHA15, PPP3CA, NICN1, RHOA, PHACTR1, TBL1XR1, UTP4,
PLEKHA7, MUC4, SMS, SOCS7, SAXO6, SLC37A2, AP3B1, SPIN1, SLC9A2, IQCK, ELMO1, CLEC4E, TEAD3, NHLRC2, UCP2, NOL9, TCP11, S100A13, CCDC12, FUBP3, NPM3, TMEM140, PFKP, ACOT1, CLCN6,
CHCHD2, KPNB1, GAN, VPS54, EOMES, UNC13A, DRC5, RAD21, ITGA6, EPHX3, NECTIN2, SNX13, PGD, NAA35, KBTBD8, RPS26, VAV3, CDCA3, SMYD3, TADA2A, MOBP, CNOT10, ADIPOR1, FGFBP1, PCDHGB7,
DENND2C, KCNRG, RASSF4, RHD, SCGN, KHDRBS3, CEACAM18, GNRH1, EEF2K, GPN1, IL2RG, GGT7, TFB1M, CTBP2, CYP51A1, ATXN7L1, PMAIP1, TSPAN15, STMN1, SLC38A4, H2AC4, PCDHGB5, USP49, FSD1L, RASSF3,
SLC25A36, OSBPL1A, ABLIM1, MMP25, ACVR2A, HDAC6, MORC1, SLIT2, RREB1, UNC5B, SOX4, ARRDC5, TESK2, PALS2, RABGEF1, SCARB2, SPRED1, HAS3, ADAMTSL4, RHBDD2, TTYH1, MAPK4, TAAR2, CRK, SEMA3E,
F10, PLA2G1B, CLTB, UGGT1, ZMAT5, ITGAV, TP53, CEMIP2, HOXB13, RHOF, EIF4EBP1, CORO2B, CFAP263, LONRF2, SPIC, BCL3, TJP3, CALR3, SESN2, KANK3, PIK3C2B, BAIAP2L1, KLF2, NTN1, SOX15,
L1TD1, CLPP, BUB1, STK38L, PMP22, USP48, H2BC15, GAL3ST1, GEMIN7, OGFOD1, MTMR3, TRIB2, MAP3K7, SLCO4C1, CDH1, WWP1, TNFRSF10B, CIMAP1A, PSMD5, ATP5MC2, TPM3, TLE3, ARFGAP3, DTNA, UBE2K,
CDK12, MACO1, TCF7L2, NUP42, H4C4, DSTN, ACKR4, ESRP2, DMD, TMPRSS11A, CALY, APPBP2, PORCN, MSGN1, GSG1, LPAR4, RERE, ACTRT2, RTN3, TOMM40, HELB, ATG10, ZIC5, DRAM2, LONP1,
BCAT2, KLHDC7A, MAP7D1, SLC25A41, ISX, ATP2B2, STK35, LGR4, RXFP3, GPR153, CSRP1, VPS18, SLC30A3, ATL2, ZBTB17, FMNL1, RPS13, GPR152, CDS1, PHF3, SASH1, PCMTD1, POLE, IDH2, NUTM1,
EBF2, RIGI, DLC1, GCLC, TRAF7, RAB1A, HOXC13, KCNG4, ZDHHC13, ARID3B, MCAM, PPEF2, ULK1, DAPP1, ALKBH8, DEPTOR, TRERF1, NFE2L2, BAIAP2, KRT8, RAB5B, NAMPT, ZDHHC19, RHOU, ZFP36L2,
COG8, ALDH3A1, GGPS1, KAT2B, LRRC41, SPIRE2, GSTT2, KRT1, NR0B1, IARS2, SLC45A4, DEFB1, AP2M1, NR1I3, TMOD3, EXOSC6, SYPL2, TMSB10, FADS2, KCNJ8, TDH, GLT1D1, RNASE12, YWHAG, DYNC1LI1,
SDCBP2, ATOH1, CRLF1, PSPN, NIT2, RND3, TSPAN17, ZFAND5, RPS23, ALG8, PDGFA, FRYL, ACSBG2, NPEPPS, ANXA11, APBA2, SLC3A2, GLRX, TAAR6, GTF2B, MAML1, DPH2, TPM4, ISG15, ELOC,
NEUROD1, JAG1, PPP3R1, PRKG2, CORO6, GTSE1, OLFML2A, KCMF1, ACTN1, LRRC2, PRKCI, S100A10, PLPP3, HMGCR, CPA2, ADH7, KTI12, ITGB5, NOTCH4, IRF1, PCDHGA10, XKR9, NXT1, LYPLA1, ARHGAP32,
UBE2E1, HMGN5, LTC4S, NCK2, MYO5A, TDG, LEMD1, RBMS2, SRRT, CD47, ACTN4, CDSN, TCEA3, FRRS1, IQGAP1, CDK17, LMO4, SAA4, ARID5B, FAM3D, CCN1, SBK1, LLGL2, GRTP1, PHOX2B,
TNF, LRRC9, TMSB4X, DMTN, PLCE1, PITPNM3, KLK15, MDM4, HINFP, IFITM1, KLF12, JAM3, SH3RF1, DGKE, NPY, ENO1, LSM2, SPATS1, SPRYD4, PLCG2, OSBP2, PCYT1B, SLC27A3, ZFP42, PPIP5K2,
RAPGEF5, CENPI, JAK3, KMT2B, ABCA6, PROM1, USP5, LRCH4, RPP21, ZIC4, ID2, CD38, CAMKK2, CCR7, LIN28A, POU5F1, PPP1R15B, VPREB1, CAMK1G, GNPNAT1, H3C1, PPTC7, NPC1, KANK4, PARP1,
COMMD4, KCNA2, KLHL12, APOBEC1, VWC2, EIF2S2, BTRC, HYAL1, ELAVL2, NR6A1, BUB3, APOBEC2, KDM3A, MAP3K3, TNFRSF13C, HMGB3, LYRM1, CASQ2, OSR2, CRIPTO, COQ2, CDC23, NME1, TMEM165, HHAT,
CEPT1, CLPS, ZFP82, UACA, RFX2, CTH, SAP30, LDHA, EHMT1, PER3, ARHGAP17, APLNR, DCC, NES, QRFPR, MAX, AP1S3, PPIC, PRRG4, IDH3B, DRG1, RAD51D, GTPBP6, STK38, SARS1,
PLCB3, HELLS, USP28, TMED8, ASPA, PDE4A, PGA5, EBF3, INVS, AGK, RASL11B, BICRA, MBTD1, SALL1, CDK14, BMX, MGAT3, COX5A, EMB, ENPP6, DLGAP2, HEXIM1, CDC14B, VANGL1, NDE1,
HS6ST1, DGKH, MSX2, G0S2, FBXL6, FZD8, SMPDL3B, KCNG3, CNGA3, PALMD, ARHGEF18, NFAT5, IREB2, TLK1, GPX1, PXMP2, IFITM2, UBXN2A, NLRC3, CCNE2, RAP2A, PIF1, TMEM106A, RPS21, PDZK1,
POPDC3, DMAC2L, SYNCRIP, CSPP1, TPD52, MRGPRE, CCT8, PTGS1, RNF135, ADAM9, IER5L, MTM1, MOGAT1, ACTR1B, PARD6A, ANKRD17, PINK1, RPS19, GPAT4, CDK5, METTL15, COA4, ARMC10, SOCS2, STAT1,
SOX21, RAB12, LTBP1, ADAM23, COX7B, CEP112, MME, LRRC34, TNFRSF18, CCR6, PDSS1, NDUFV1, SLC15A1, DAB2IP, XRN2, RCAN1, WNT5A, CDH6, PSMD7, HOXB3, SAA1, FGF8, FKBP4, PRDM14, DMXL1,
SLCO5A1, ANKRD34A, ATF7, CACYBP, SLC44A3, YES1, URM1, FBXL5, SNRPN, BRMS1, SEMA5B, CENPM, C1QTNF9, EBF4, DOCK8, DPYSL4, ATP6V1G3, FDFT1, NINJ1, FBXO22, DACT2, ZSCAN10, GLI2, BACH2, SPARCL1,
PNPLA3, COMMD7, FCHO2, UBE2O, TBC1D10B, PAN2, SCRT1, UBD, HS6ST2, SUGCT, ETV4, PLEK2, MAFA, ROR1, PIR, DPAGT1, GZF1, WLS, GAPDH, TMEM63A, REXO2, MCL1, ARID2, TCEA1, FBXO15,
GPRC5B, ETNK2, PTPRS, RCC2, GPBP1, GJB4, METTL27, GRAMD2B, PIM1, EDN1, CABLES2, TNFSF12-TNFSF13, MYO7A, RAB8B, DCTN2, NCAM1, SERTAD4, NEUROG1, HAVCR1, MYL11, VRK3, HEXB, TOP2A, CALCOCO2, HAX1,
YPEL2, PPP1R9A, TMCC3, HNRNPU, GJB3, TRH, SETD1B, GIP, GNA13, ZNF250, GRB2, UTP18, CDV3, NRSN1, RERG, NKX1-2, LPP, HIVEP3, MIB2, COQ5, EIF3L, DGKQ, CCDC124, ETV6, LRRC28,
DUSP12, CHPT1, RFNG, ICMT, AKAP1, DDR2, RPS8, SNAI3, CLEC12A, PUM1, ANKRD55, USP6NL, GOLPH3, IGF2, RALY, SEMA6A, FGR, ZMYM1, SACS, MLXIP, NCOR1, SLC27A2, LDLRAD3, MBOAT2, LRIG3,
PRMT3, CYP1B1, SLC4A2, FEZ2, BTBD9, MED14, OLIG2, TIGD4, SKIL, EHMT2, HESX1, TMPRSS5, VRK1, KCTD3, GLOD5, COBL, KNCN, DDR1, ARL15, PRR3, ID1, GPR19, GCHFR, RPS14, ADGRG5,
MLH3, S100A1, CLN6, PIP5K1C, COMMD3, ABHD11, POU2F1, MCTS1, UQCRH, GPR179, ZDHHC21, MCF2L, SCN5A, LOXL4, HK3, BICDL1, AARS2, MYC, NFATC2IP, SUMO3, CDH10, HCK, PTPRE, BAHCC1, LY6G6C,
LRR1, NODAL, ATF1, ARSA, TGM2, ZBTB20, HYAL2, RPL23, SOX11, WSB2, HDAC1, SENP1, ADGRA2, MORC3, EI24, TNS3, NNMT, P4HA3, ADPGK, ANKRD11, EVX1, ALKBH7, TPRKB, PRRT3, PCF11,
TGFA, EPN2, AFF1, XIRP2, DDX54, ACD, KDM3B, PLEKHA4, LIX1, SLC15A3, MSH6, CHD7, ZC3H3, PREP, ENAH, ARNT, ARID4B, PCGF6, ABCD3, OCIAD2, RPE, MTHFD1, DLG1, SLC12A4, AVEN,
TOP3A, MYT1, LFNG, SMPD1, FABP9, ZNHIT3, LAMA1, MPND, H4C11, KCNN1, N4BP2, GUCA2A, RNF141, CPLX1, SHC4, L2HGDH, ZSCAN22, GBP4, RALB, HLF, GNAT1, ADNP, ZIC3, RFFL, LDB1,
SON, IRX4, PTCH1, GATD1, RALGDS, LGALS9, MBP, ADK, TBC1D9, TBC1D25, PDE8B, COASY, RO60, SPRY4, TBX4, SKP2, H2BC6, LENG9, SENP2, MKRN1, ANKRD44, TMEM70, PPIF, ACVR1B, CMAS,
LHX3, SCGB3A1, OAS2, TLR3, DSCAM, THAP2, SPATA3, MTHFD1L, SP9, EZH1, PLA2G4E, UTRN, ANKRD35, LIPH, DPPA4, POLR2E, IFIT1, ZNF148, IMMT, PDCL2, SDHC, LONRF1, SLX4, SLC5A11, SYT3,
GUCY1B2, HEG1, GIPC3, SRD5A2, AKAP12, CHST8, SPDEF, UXS1, IAPP, CKB, RB1, PALM2AKAP2, USP46, MBTPS1, NUDT1, MRPL4, STK39, CCDC77, HTR1D, PIK3CD, CTDSP1, NT5E, CAST, GPA33, SLC16A2,
GPC6, ZNF385A, DDIT4, RPF2, GPR87, RYBP, SCN2B, HMGB1, DKK1, GEMIN4, ZNF280B, PATZ1, H2AC15, DMKN, DTWD2, GFRA3, PODXL, CFP, ZFYVE28, EIF2D, MFAP5, KCNQ2, ZNRD2, GATA3, KRT12,
SKP1, MKNK1, AURKA, NOD1, NSMAF, BRCA1, SIN3A, ALPK3, MARK4, FBXO28, FANCC, IDUA, RNF13, TGFBI, NUDT21, ACLY, RXRG, CLDN23, HHIP, DLGAP3, CD4, MC1R, RTCA, TBXT, IL6ST,
PVR, SCYL1, IL23A, PKD2L2, DUSP6, TATDN2, PTGER2, WRAP53, NR2E1, CD200R1, PKNOX1, RPS6KA5, KIRREL3, CKAP2, ANKFY1, PDIA6, NCF2, HES3, CUEDC1, CMKLR2, PCNT, PACS1, APH1A, HINT1, AGPAT2,
PRR13, RPS3A, YWHAQ, SLC71A1, MT2A, TPH2, NKX6-2, SFMBT1, NFIB, GABRP, NRP2, TAAR5, RFC5, SLC41A2, TM9SF4, NKX3-2, KIF18A, TBL1X, PDYN, SRMS, CST3, MEIS1, SRCIN1, SLC39A14, PRAP1,
NUDT3, KCNIP4, B3GNT2, SP1, RPRM, SLC25A4, HSP90AA1, NEURL1, FGD4, RECQL5, KIF13B, ZCCHC8, SIX3, KLHDC8A, PDCD1LG2, AGAP3, ETV2, UTF1, PTPN18, ACP6, ASCC2, GRAMD1A, SOD2, CTSF, SMAP2,
ARCN1, APOC1, AFDN, PLCD3, HTR3B, GNAI2, SCUBE2, MXD3, TAF5L, SPIRE1, FMN1, EPS15, CHD2, ASCL1, NFAM1, HOXD11, LYSMD1, LRP6, MRPS24, ATP1B1, FBLN1, CCBE1, MSMB, GRAP2, SLC13A2,
NFE2L1, H2AX, EGLN3, FNBP1, UBL3, TGFBR3, CLDN4, ZBTB32, RAI14, MS4A10, TBC1D24, GPR157, NTN3, CYSLTR1, SUSD2, FBXO17, CTDSP2, HEXA, CNNM2, DCUN1D3, GMEB1, PIPOX, ACP5, LRAT, CRB3,
NECTIN1, UGCG, THBS2, GBP5, SLC2A3, GOLGA7, WDR82, VEZF1, FBXW10, FBF1, SETX, AQR, MTA2, CPNE2, SLMAP, BST2, UFM1, ZCCHC9, GTF2IRD2, RALBP1, CDC42EP3, NIP7, KRT17, LY6H, TEX2,
SCAMP2, CCDC14, PHACTR3, BMI1, MPDU1, CSRNP1, TLE4, PNP, BLNK, ATP8A1, MAS1, PTPN2, H3C3, CRYGD, AMT, FLACC1, PLEKHM1, OTUD4, ITK, CSN3, CBX5, PPP1R14A, PDCD7, GALNT1, YPEL4,
PRG3, STAG1, SLC5A1, SMTNL1, ZCCHC10, SIRPA, ABCG2, ATP10A, KIFC3, SKAP2, CENPA, KLHL2, UBAP2, GPR4, ATPAF2, CEP70, ABCC4, MSH2, THUMPD3, LRPAP1, WDR47, LYRM7, BAZ2B, VCAN, SNURF,
MTUS1, PCBD2, ELOVL6, EMC8, FUT1, MRAS, PRPF19, IER3, WASF2, LMX1B, FNDC7, KIF21A, EPC1, FAF2, TCAP, AMPD2, HOXB6, ACKR5, TBC1D1, MAN2A1, TRPM1, SEMA3F, ZC3H12A, SUMO1, CDX4,
TUBB4B, RABGAP1L, OTOP1, GLRX2, ZDHHC23, RTTN, A4GALT, DND1, RALGPS2, PPP2R2D, TAF8, NCEH1, BAZ2A, EFNB2, ALDH1A2, RAF1, ST3GAL4, SLC44A1, CAMK2B, SP2, SPP1, MED26, FGD1, FGF10, ZC3HAV1L,
PLPP1, SRGAP3, DSTYK, ZC3H11A, TCERG1, DHRS3, ATP1A1, UPK3B, GTF2A1, TMEM87B, MLLT10, NLGN3, AMOTL2, GGT1, GPR161, TSPAN32, GSTP1, AK2, ZBTB16, KIF11, SMARCAL1, CCND3, EPB41L1, CACNA1I, SLC12A9,
NDUFV2, SLC1A3, CDC123, ZW10, SH3KBP1, EPC2, ZBP1, SLC15A4, AP3B2, CRYGC, CRTAP, RRAGD, PCCB, FOXB1, MGAT5B, EEA1, FKBP5, AGO1, KLHL34, MIX23, RNASE11, PTH1R, SDF2, ALG13, DHDH,
DHX32, IFNAR1, TRIM25, FGF6, FEN1, BACE1, PFDN1, CLN5, SLC35F2, RDX, PLEKHG4, VBP1, SPSB4, JAML, DNMT3L, TVP23B, SNAI1, KCTD6, HRH2, RIC8B, KRT9, TRIM13, DNASE1, PTPRG, TIMD4,
HIBADH, WNT7B, GARNL3, LY96, ERAS, ATP11A, GPATCH1, MGAT4A, NUP153, GRM4, TGOLN2, ROBO1, HSDL2, FOLR2, LMBRD2, PDHA1, ITPKC, MB, PARP16, ANLN, PAX6, CAPRIN1, NEDD4L, CGA, EYA1,
DLL4, PPIH, AP3M2, SLC37A1, SS18, SLC25A40, CD24, NKX2-2, B4GALT6, ZFP57, SATB1, DCLRE1A, CADM3, GADD45A, LDHAL6B, RAX, TUBB2B, SCN1A, TMC7, TRIM44, LY6G6D, CRKL, AANAT, B4GALNT3, BANF1,
RFX5, DBF4, TMBIM1, GRIK3, SMCR8, BRPF3, ZNF235, ETV1, SOX2, TRIM36, LMO3, PLXNA2, HYAL3, HDGF, VEGFC, NHSL1, RBBP5, KDM2B, ZFC3H1, PLA2G10, SRSF3, STX3, EIF4G3, CEP55, TBX3,
TLNRD1, HECTD2, PTPN13, SFRP4, TEAD1, PRDX6, UHRF1, BRD4, SHROOM3, SGK1, NKIRAS2, XPA, HOXA1, CD6, SLCO4A1, CALN1, SHOC2, SPPL3, NOLC1, FOXD4, PRDX1, TYRO3, UCK2, MREG, BECN1,
UHRF2, SRC, CSTF1, TRIM62, BMF, LDHB, HMMR, CHST10, TPTE2, SFN, SCAMP5, M6PR, ZFP1, SF3B1, LIMA1, MRPS10, FUT9, GPR84, CCNC, ARHGAP12, HDAC4, CDH3, GLB1, TFDP1, DBT,
SALL4, SMAD7, REST, PGAP6, GPR21, OGA, SNX18

Experiment (factor, PMID, method, cell type, species): NANOG 18692474 CHIPSEQ MESC MOUSE
